GO term: cellular response to tert-butyl hydroperoxide
Species: Homo sapiens
Database: Gene Ontology annotations
Description: Any process that results in a change in state or activity of a cell (in terms of movement, secretion, enzyme production, gene expression, etc.) as a result of a tert-butyl hydroperoxide (t-BOOH) stimulus.
Identifier: GO:0072736
Synonyms: cellular response to 2-methyl-prop-2-yl-hydroperoxide; cellular response to t-BOOH
Parent terms: is a cellular response to alkyl hydroperoxide; is a response to tert-butyl hydroperoxide
Aspect: biological process
Evidence codes: IEA electronic annotation

Genes annotated directly (1):
- SIN3A (SIN3 transcription regulator family member A): involved in, IEA
